GO term: gamma-tubulin complex
Species: Schizosaccharomyces pombe
Database: Gene Ontology annotations
Description: A multiprotein complex composed of gamma-tubulin and other non-tubulin proteins. Gamma-tubulin complexes are localized to microtubule organizing centers, and play an important role in the nucleation of microtubules. The number and complexity of non-tubulin proteins associated with these complexes varies between species.
Identifier: GO:0000930
Parent terms: is a protein-containing complex; part of microtubule organizing center
Child terms with annotated genes: gamma-tubulin ring complex (8); gamma-tubulin small complex (4)
Aspect: cellular component
Evidence codes: IBA biological aspect of ancestor; IEA electronic annotation

Genes annotated directly (3):
- gtb1 (gamma-tubulin): part of, IEA
- mod21 (gamma tubulin complex GCP5 subunit Mod21): part of, IBA
- mzt1 (putative mitotic spindle organizing protein Mzt1): part of, IBA

Genes annotated directly: part of, IBA; IEA (4):
alp16, alp4, alp6, gfh1

Further genes annotated to more specific terms (1):
- myp2 (Myo3-like myosin II heavy chain myp2)
